Gene list: dusp12
Species: Homo sapiens
Database: Harmonizome dataset GeneRIF Biological Term Annotations
Description: dual specificity phosphatase 12. The protein encoded by this gene is a member of the dual specificity protein phosphatase subfamily. These phosphatases inactivate their target kinases by dephosphorylating both the phosphoserine/threonine and phosphotyrosine residues. They negatively regulate members of the mitogen-activated protein (MAP) kinase superfamily (MAPK/ERK, SAPK/JNK, p38), which is associated with cellular proliferation and differentiation. Different members of the family of dual specificity phosphatases show distinct substrate specificities for various MAP kinases, different tissue distribution and subcellular localization, and different modes of inducibility of their expression by extracellular stimuli. This gene product is the human ortholog of the Saccharomyces cerevisiae YVH1 protein tyrosine phosphatase. It is localized predominantly in the nucleus, and is novel in that it contains, and is regulated by a zinc finger domain. [provided by RefSeq, Jul 2008] (NCBI Entrez Gene Database, 11266)
Set type: biological term
Association: gene-biological term associations from literature-supported statements describing functions of genes
Measurement: association by literature curation

Genes (3):
- TBCE (tubulin folding cofactor E)
- RAB38 (RAB38, member RAS oncogene family)
- DUSP12 (dual specificity phosphatase 12)
